acetyl-CoA biosynthetic process from pyruvate
Mus musculus, miEAA, miRPathDB GO Biological process mature

microRNAs (5):
mmu-miR-697, mmu-miR-1936, mmu-miR-5110, mmu-miR-151-5p, mmu-miR-3074-2-3p
